# Endocytosis

Organism: Homo sapiens
Source: miEAA, miRPathDB KEGG mature

microRNAs (66):
- hsa-miR-19a-3p
- hsa-miR-140-5p
- hsa-miR-432-5p
- hsa-miR-206
- hsa-miR-1306-3p
- hsa-miR-34c-5p
- hsa-miR-212-3p
- hsa-miR-20b-5p
- hsa-miR-145-5p
- hsa-miR-152-3p
- hsa-miR-6739-5p
- hsa-miR-17-5p
- hsa-miR-597-3p
- hsa-miR-29b-3p
- hsa-miR-208b-3p
- hsa-miR-491-5p
- hsa-miR-4643
- hsa-miR-6727-5p
- hsa-miR-199a-5p
- hsa-miR-34a-5p
- hsa-miR-376c-3p
- hsa-miR-574-3p
- hsa-miR-3609
- hsa-miR-6824-5p
- hsa-miR-449a
- hsa-miR-93-5p
- hsa-miR-590-5p
- hsa-miR-542-5p
- hsa-miR-519d-3p
- hsa-let-7f-2-3p
- hsa-miR-139-5p
- hsa-miR-4693-3p
- hsa-miR-143-3p
- hsa-miR-6733-5p
- hsa-miR-22-3p
- hsa-miR-199a-3p
- hsa-miR-208a-3p
- hsa-miR-133b
- hsa-miR-106b-5p
- hsa-miR-203a-3p
- hsa-miR-148a-3p
- hsa-miR-3617-3p
- hsa-miR-20a-5p
- hsa-miR-146b-5p
- hsa-miR-182-3p
- hsa-miR-378a-3p
- hsa-miR-34b-5p
- hsa-miR-708-5p
- hsa-miR-152-5p
- hsa-miR-5681a
- hsa-miR-591
- hsa-miR-146a-5p
- hsa-miR-18a-5p
- hsa-miR-6750-5p
- hsa-miR-3153
- hsa-miR-130a-3p
- hsa-miR-422a
- hsa-miR-6733-3p
- hsa-miR-6800-3p
- hsa-miR-8053
- hsa-miR-449b-5p
- hsa-miR-6822-5p
- hsa-miR-181c-5p
- hsa-miR-125a-5p
- hsa-miR-133a-3p
- hsa-miR-499a-5p
